Organism: Homo sapiens
Source: Enrichr library DisGeNET
Set type: genes associated with a disease
Resource: https://www.disgenet.org

Genes (43):
AKT1, ATN1, BAX, BRAF, CALR, CCL2, CD80, CDC25B, CTLA4, CXCL10, EDN1, EDNRA, ERBB2, FAS, H2AC18, H2AC19, H2AC20, HLA-C, HLA-DRB1, HT, ICAM1, IL2RA, IL4, ISG20, NLRP1,
PIK3CA, PRDX1, PTCH1, PTEN, PTPN22, RET, RPL37, RPS19, SELL, SSB, STAT1, TG, THRB, TP53, TPO, TRIM21, TSHR, VEGFA

Gene list: Thyroiditis
